SF539
Homo sapiens, Enrichr library DepMap CRISPR GeneDependency CellLines 2023

Set type: genes whose CRISPR knockout reduces the fitness of a cancer cell line
Resource: https://depmap.org/

Genes (418):
ITGAV ZNF273 CENPP RALBP1 NCOA5 ODR4 PTDSS1 PFDN4 TXNRD1 OR4K1 MBTPS2 RANBP1 SMG1 RPS10 RAB21 HCFC1R1 NMNAT1 INTS10 WASF2 MTA2 MIOS LCMT1 PTTG1 BLM ALG10B
ARL16 HAPSTR1 SNAP29 UFSP2 ADAT2 TMX2 TRMT6 GGNBP2 CCDC28A PDZK1 KLHL11 ARHGAP11A BTAF1 THOC6 VPS26A SMS NPM1 BAP1 KPNA4 RPL41 SLC25A38 MMGT1 DRG1 HSD17B12 KIF14
CAD ORC3 HNRNPH3 RPL36A RMI2 GOLGA8N SEPSECS DNLZ DICER1 CSH2 PRKRIP1 SUPT3H LCE2C USP18 DRAP1 CHTF18 NDUFA13 EHMT2 CHTF8 FASN DDA1 TGFBR1 RTRAF TSEN34 PDCD5
WASHC5 UNC50 MYCBPAP UBE2Q1 PIGC ATP6V0E1 GOLGA6L6 EPOP DERL1 EIF3L ZZZ3 CACNB3 POGZ DDX1 NUDT17 RNF168 THAP5 DNAJC2 RNF40 VPS29 LCE1F E2F3 RRAGA CDK5RAP3 EMC2
RPL35A ZFX ATP23 ZNF638 SLC35B2 NUDT16L1 DOLK CAMLG TACC3 TENT4B WDR26 BET1 MTHFD1 SNRPD3 RNF31 RNH1 AIFM1 NSMCE1 FCGR1A SLC31A1 ARMC5 CERS2 RSAD1 DDX19A OR4C46
CTC1 NUP35 POT1 HSF1 SHLD2 CCDC93 TADA1 RAB18 E2F1 INTS4 RAB1A SUPT7L DHX30 WASHC3 SRSF9 PIGY COASY PDCL3 NSMCE2 ELMO2 DAXX AHCYL1 QRSL1 RELA AARS2
CTDNEP1 RPL23A AGAP9 PKN2 FAM229A ARL8B TRMT61A DYRK1A TAF6L EFNA3 SUMO2 NSMCE4A DROSHA LIN7C SLC22A5 RBM18 UBA5 CCDC137 NAMPT RPL21 RPSA VPS54 EEF1A1 PNKP UBE2G2
SPTSSA GET1 GOLT1B CEP55 KRTAP10-9 STUB1 TRAF2 TLCD1 STAC3 RPL7L1 BRD2 GLRX5 H2AC8 ICE2 MED7 PRUNE1 ITGB5 KLF16 COX4I1 VEZT C18ORF21 WDR36 COIL VPS4B STEEP1
H2AC7 RPS2 ELAVL1 NKAPD1 TIPRL SOCS3 TPRKB OSBPL9 NPEPPS ZNF468 FPGS CCS KDM8 ZNF687 OR7G1 RPL6 LIG1 FAF2 UFM1 H1-2 ATXN10 NOSIP WDR73 CARM1 USP17L13
AASDHPPT ZNF91 KRTAP21-1 ADAT3 PTMS NASP BOLA3 AAAS CARD10 NEMF DPH1 NAA30 RNF123 INHBE DNAJC13 GGT1 GATAD2A UQCRB ZSWIM8 COG4 SPNS1 PI4KB PSTK DPM3 ISG15
GET4 PRRC2A SLC4A7 HAPLN2 SDHAF2 MON2 WDR4 WDR70 PTPN1 CXCL2 GPI ARPC2 SIGLEC11 CCDC22 MED19 HSPA14 LLPH NAA38 SLC25A26 TKT CCDC6 TCERG1 ERCC6L ARPP19 PMVK
CAND1 ALG10 ATAD5 ZEB2 UBE2H VPS16 ANP32E VPS4A TBC1D20 LARP1 CLCC1 MZT2A TEN1 AUP1 RPIA ENO1 ZRANB2 BRAT1 CAB39 SLC38A2 WDR59 POU2F1 USE1 BRK1 SP110
CHMP1A C19orf25 KIFBP PDCD6IP HSBP1 MED25 TSFM NAA35 TSC22D2 INTS15 HJV CASC3 COQ2 RPP25L RPRD1B MUC20 H2BC3 IMPDH2 PPP6C CNOT9 DHODH SCRN2 WWTR1 NME2 EIF5AL1
DDN LST1 CD2BP2 OR1E2 NFATC2IP FERMT2 COMMD3 BBLN CXXC1 ST13 YTHDF2 C1D FBLIM1 SPCS1 STK11 ZC3H13 ACACA RPL13A MRE11 PCNX3 PITRM1 COMMD5 DCPS UMPS BIRC2
UFL1 CTAGE9 EGLN1 UFC1 ZNHIT1 ARPC5 PPP2R2A CRK H3C4 DEFB129 SEPHS2 ZC3H10 COG2 KRTCAP2 BLTP3A INTS14 OR4N2 TMEM82 SAMD4B KIF18B MCMBP GOLGA8R DERL2 METTL1 CDS2
ZFP36L1 GLRX3 SUZ12 EAF1 VPS45 ZNF593 RPL15 RRN3 STN1 LRRC73 UBR5 MBTD1 GFM1 CCDC43 LUC7L2 PRAMEF18 PDGFRA PCBD2 IMMT DNAJA1 INTS13 CYFIP1 FBXO42 TRIM46 RICTOR
RMND5A RNASEK FAAP20 CEP131 CUL2 PRKAR1A MTMR4 TIPARP C9orf78 SCNM1 YWHAZ EMC4 RAB7A RBM10 PYURF C17orf58 HNRNPR NCKAP1
